# Immune thrombocytopenia

Organism: Homo sapiens
Source: Enrichr library Rare Diseases GeneRIF Gene Lists
Set type: genes associated with a disease
Resource: https://www.ncbi.nlm.nih.gov/gene/about-generif

Genes (236):
ABCB1, ABCG4, ACP1, ACP5, ACTN1, ADAM10, ADAMTS13, AHCY, ANKRD26, AP3B1, APOH, ASGR1, BAD, BAX, BMI1, CALR, CASP3, CCL2, CCL5, CD274, CD3G, CD40LG, CD47, CD70, CD72,
CD80, CD86, CFHR5, CFLAR, CNR2, CP, CRP, CSF1R, CSF2, CSF3, CTLA4, CX3CR1, CXCL10, CXCL11, CXCL12, CXCL16, CXCL8, CXCR3, CXCR4, DLL1, DNMT3A, DNMT3AP1, DNMT3B, EBF3, EBI3,
EPG5, EZH2, F2, F5, FAS, FASLG, FCGR1A, FCGR2A, FCGR2B, FCGR2C, FCGR3A, FGF2, FKBP5, FOXP3, G6PC3, GAS6, GATA2, GATA3, GATA4, GGH, GP1BA, GP1BB, GP9, GSK3B, GZMA,
GZMB, HAVCR1, HAVCR2, HES1, HIF1A, HLA-A, HLA-B, HLA-DQB1, HLA-DRB1, HLA-DRB3, HLA-DRB4, HLA-G, HOXA5, HOXA9, HOXB4, HSPD1, IDO1, IDS, IFIT3, IFNA1, IFNB1, IFNG, IFNG-AS1, IGHG1, IGKC,
IKBKE, IKBKG, IL10, IL11, IL12A, IL13, IL17A, IL17F, IL18, IL18BP, IL18R1, IL1B, IL1RN, IL2, IL21, IL22, IL23A, IL23R, IL27, IL2RA, IL33, IL4, IL4R, IL6, IL7,
IL9, IRF3, ITGA2, ITGA2B, ITGA4, ITGAL, ITGB1, ITGB3, JAG1, JAK2, KIR2DL2, KIR2DS2, KIR2DS5, KRAS, LAIR1, LEP, LRBA, LTA, MBD2, MBD4, MBL2, MDM2, MEG3, MICA, MIF,
MIR125A, MIR130A, MIR146A, MIR148A, MIR155, MIR185, MIR409, MPL, MS4A1, MTHFR, MYH9, NAMPT, NEU1, NIPBL, NLRP3, NOTCH1, NOTCH2, NOTCH3, NR3C1, NRAS, ORAI1, PDCD1, PDGFB, PF4, PLAU,
POMC, PPARG, PRAME, PRF1, PTEN, PTGS2, PTPN22, PTPRJ, RAB27A, RHD, RIT1, RUNX1, RUNX3, SBF2, SELP, SEMA4D, SIAH2, STAT1, STAT3, STIM1, SYNGR2, TBK1, TBX21, TCIRG1, TCL1A,
TGFB1, TGFBR1, TGFBR2, THPO, TIMP3, TLR2, TLR3, TLR4, TLR5, TLR7, TLR9, TNF, TNFAIP3, TNFRSF13B, TNFRSF13C, TNFRSF6B, TNFSF10, TNFSF13, TNFSF13B, TNFSF18, TP53, TRAF6, TRPM7, TUBB, TUBB1,
TYRO3, UBASH3B, UNC13D, VDR, VEGFA, VNN1, VWF, WAS, WDR1, WIPF1, ZAP70
